Organism: Homo sapiens
Source: Enrichr library Rare Diseases GeneRIF ARCHS4 Predictions
Set type: genes associated with a disease
Resource: https://www.ncbi.nlm.nih.gov/gene/about-generif

Genes (200):
ABLIM2, AC097523.3, ACO2, ACTA1, ACTN2, ADORA1, ADPRHL1, ADSS1, AGL, AGT, AKR1B10P1, ALDOA, ALPK3, AMPD1, ANKRD2, ANKRD23, APOBEC2, ASB10, ATP1A2, ATP1B2, ATP2A1, ATP2A2, ATP2B2, ATP5F1B, B4GAT1,
C10orf71, CACNA1S, CAMK2A, CAP2, CASQ1, CASQ2, CDH22, CDIP1, CFL2, CKM, CKMT2, CLCN4, CLIC5, CMYA5, CNP, COBL, COQ8A, COQ9, CORO6, COX6A2, CPLX2, CRYAB, CS, CSDC2, CSRP3,
CTNNA3, DBNDD2, DHRS7C, DLAT, DTNA, DUSP3, ECI2, ELOVL2, ENO3, FABP3, FAIM2, FBP2, FBXO40, FGF1, FITM1, FXYD1, GAMT, GATA4, GHITM, GLUD1, GOT1, GOT2, GPRC5B, HADHB, HHATL,
HIGD1A, HJV, HLF, HPCAL4, HRC, HSPB7, HSPB8, IDH3A, IL17D, ITIH2, JPH2, KCNJ10, KCNJ12, KCNJ9, KIF5A, KLHL31, KLHL38, LDB3, LDHD, LGI3, LMOD2, LRRC14B, LRRC20, LRRC39, LYNX1,
MAOB, MAP4, MB, MDH1, MDH2, MFN2, MLIP, MPC1, MYADML2, MYBPC2, MYH2, MYH7, MYL3, MYLK2, MYOM1, MYOM2, MYOM3, MYOT, MYOZ1, MYOZ2, MYPN, NCDN, NDRG2, NDRG4, NDUFS1,
NMRK2, NPY6RP, NRAP, NT5C1A, OBSCN, PACSIN3, PDE4DIP, PEBP1, PEBP4, PEG3, PERM1, PFKM, PGAM2, PGM1, PHF24, PHYH, PLEKHB1, PLN, PLPP7, PPP1R3A, PPP1R3C, PREPL, PYGM, QDPR, RPL3L,
S100A1, SCN1B, SERPINA5, SERPINF1, SGCA, SGCG, SH3BGR, SH3GL2, SHISA4, SLC1A2, SLC25A12, SLC25A18, SLC41A1, SLN, SMCO1, SMPX, SMTNL2, SMYD1, SNAP25, SNTA1, SORBS1, SORT1, SRL, STYXL2, SYNPO,
TCAP, TEF, TF, TMEM38A, TMOD4, TNNC1, TNNI2, TNNT1, TPPP, TRDN, TRIM54, TSPAN7, TUBB4A, TUBG2, TXLNB, UNC45B, UQCRC1, UQCRC2, USP13, VDAC1, VSNL1, VWA8, XIRP1, XIRP2, YIPF7

Gene list: Alpers syndrome
